thrombophilia
Homo sapiens, Harmonizome dataset GAD Gene-Disease Associations

OMIM mapping confirmed by DO. [LS]. (Human Disease Ontology, DOID_2452)

Set type: disease
Association: gene-disease associations curated from genetic association studies
Measurement: genetic association by data aggregation from genome-wide association and other genetic association studies

Genes (9):
- SERPINC1 (serpin family C member 1)
- SERPINE1 (serpin family E member 1)
- THBD (thrombomodulin)
- JAK2 (Janus kinase 2)
- F5 (coagulation factor V)
- ITGB3 (integrin subunit beta 3)
- FGB (fibrinogen beta chain)
- F2 (coagulation factor II, thrombin)
- MTHFR (methylenetetrahydrofolate reductase)
